Organism: Homo sapiens
Source: Human Phenotype Ontology gene annotations

Genes with this phenotype in their diseases (1):
- COX18 (cytochrome c oxidase assembly factor COX18): Charcot-Marie-tooth disease axonal type 2MM (OMIM:621488, 1/1)

Phenotype: Ankle instability
Failure of ligamentous and muscular structures of the ankle to maintain normal joint alignment during movement, resulting in excessive motion that causes manifestations such as subjective or objective feeling of clunking/clicking in the ankle with movement, ankle 'giving way' or sensation of ankle dislocating.
Identifier: HP:0020309
Parent terms: is a Abnormal ankle physiology
